Organism: Homo sapiens
Source: DisGeNET, all sources
Class: Finding

Score 0.3 or more (1):
- RSPH4A (radial spoke head component 4A)

Score 0.1 to 0.3 (5):
- SCN9A (sodium voltage-gated channel alpha subunit 9)
- SDHD (succinate dehydrogenase complex subunit D)
- DNAH1 (dynein axonemal heavy chain 1)
- ODAD1 (outer dynein arm docking complex subunit 1)
- LRRC56 (leucine rich repeat containing 56)

Disease: Rhinorrhea, CTCAE
UMLS: C4552662
